mmu-miR-17-5p (part 2 of 3)
Mus musculus, DIANA-TarBase v9

Targets supported by HITS-CLIP, continued:
Ythdc2, Lpl, Fbxo8, Klhl20, Rcc1l, Egr3, Slc39a10, Itpr1, Hus1, Gpr19, Lmo7, Galnt15, Cad, Mettl18, Pdlim3, Rufy2, Cacna1a, Gm45713, Sema4c, Zdhhc1, Socs3, Cyp8b1, Sardh, S1pr1, Ankrd27,
Dtd2, Hspb6, Cr1l, Map7, Trp53inp2, Tmem45a, Parp8, Apbb3, Bbln, Sfmbt1, Oit3, Vma21, Ggact, Otulinl, Eif2ak3, Thy1, Plau, Chst14, Rnaseh2b, Khk, Abcd2, Arhgef10l, Uqcc1, Nherf1, Trim27,
Pla2g5, Msl1, Tpk1, Sec14l2, Aqp9, Medag, Ttc32, Lsmem1, Trappc4, Aunip, Gzf1, Capn15, Hlf, Gripap1, Atm, Rasal3, Wipf3, Mef2c, Gjb1, Rhot2, Hdhd2, Stk39, Alg8, Polr3e, Tmx4,
Rnasek, Lrba, Nr4a3, Fam120b, Plekha5, Pag1, Dcun1d1, Myh11, Rnf20, Ednra, Tufm, St6galnac4, Coro2b, Kbtbd11, Mllt11, Stim1, Astn2, Clcn5, Cyp2c70, Fat1, Neu1, Suox, Ndrg2, Ermp1, Prelp,
Epdr1, Hoxc11, Mgst1, Rtf1, Ipmk, Lins1, Cadm4, Cnst, Arhgap35, Dusp8, Stim2, Surf2, Eef1a2, Gls2, Xylb, Zfp280c, Ttc27, Abraxas1, Edem1, Gm20547, Clk1, Zbtb40, Dpy19l1, Eola1, Cul2,
Orc5, Gemin5, Zbtb35, Ubap1, Zswim7, Frmpd1, Chml, Nr2c1, Zfp827, Pmaip1, Akap9, Brd9, Ppm1f, Cgas, Clip1, Afap1, Lpgat1, Fstl4, Ttc28, Itpripl2, Dsg2, Serpind1, Gys2, Terf2ip, Samd9l,
Chtf18, Dus1l, Ap5b1, Zfp317, Uqcc6, Smyd5, Nvl, Adam19, Flvcr2, Kif13a, G0s2, Xrn1, Ptpn13, Dlc1, Zbtb8os, Lgi3, Nppa, Otud1, Wipf2, Ap3s2, Slc45a4, Dnaja4, Sh3kbp1, Zfp738, Akap11,
Fmnl1, Ndufaf6, Kat6a, Git2, Ptpn1, Macroh2a1, Kbtbd7, Ccdc88c, Pskh1, Usp33, Ripk1, Tpp2, Tapt1, Hmbox1, Nek4, Mex3d, Hykk, Cd200r1, Jmjd1c, Kcnj12, Rgma, Nlrc3, Phf20l1, Epc2, Smpd2,
Dlx3, St3gal1, Mia2, Mns1, AU040320, Gm28305, Pid1, Endod1, Tmem127, Larp4b, Vhl, Lrrc32, Chmp1b, Rcan1, Stradb, Tmed5, Il13, Trim47, Pigf, Galnt6, Zc3h8, Rnf13, Galnt12, Zfp58, Syde2,
Kcnn3, Zdhhc18, Il12rb2, Slc49a4, Mink1, Fmo1, Scn1a, Chrac1, Cyp3a11, Cd151, Dpp8, Pck1, Rps6ka5, Nlk, Ttc1, Arhgap32, Mgat4b, Gc, Usp53, Kdm4b, Tk2, Gtf3c2, Zfp777, Dyrk3, Mbl1,
Dzip1, Hps3, Aqp11, Apc, Zfp462, Rnf139, Prrc1, Atp11a, Tada1, Serpini1, Dhx35, Gulo, Tmem183a, Mfsd11, Il21, Vps53, Rfx3, Smpdl3a, Luzp1, Ubr7, Slx4, Zfp326, Lama2, Dlg5, Coq2,
Npepl1, Septin8, Cacna1d, Pros1, Ugt2b34, Limk2, Kcnk3, Yipf2, Wnk2, Il13ra1, Katnbl1, Tigar, Rmnd5a, Etnppl, Slc1a4, Piga, Ppif, Myh3, Ptgir, Rngtt, Rpp38, Btla, Zeb2, Il2rb, Sesn1,
Tcea1, Ing5, Spacdr, Pten, Mbtd1, Rbbp5, Slc40a1, Frrs1, Eif2ak1, Tspan2, Serpina3k, Gmeb2, Smap2, Tgfb2, Zbtb7b, Tbccd1, Itih2, Zbtb16, Unc13a, Inca1, Prpf40a, Bdnf, Slc35b3, Lrrc8d, Itga1,
Lipt1, Spp2, Manea, Prmt6, Slc22a7, Tmc6, Ccnc, Xirp2, Wdr20, Mta3, Cep55, Cdk14, Pfkfb3, Dyrk1a, Synj2bp, Tmem219, Rbm33, Myo9a, Sphk2, Fgf1, Kif7, Zfp212, Ptbp3, Zc3h11a, Ids,
Kng1, Fbxo9, Hba-a1, Thap2, Slc35a3, Stat4, Hvcn1, Plekhm3, Ptpn3, Smtn, Cdk17, Spred3, Rogdi, Smc5, Prkcb, Lsm14b, Actn2, Lgals7, Rfwd3, Mdn1, Extl3, Rp2, Utp6, Fgd6, Dgkz,
Crp, Fah, Ppp4r3b, Ss18l1, Tent5a, Gpd2, Egln1, Sult1d1, Dmd, Ppp2r2d, Dgka, Ccser2, Adgrl1, Stk11ip, Gm21992, 1700010I14Rik, Aasdh, Mlf1, Uty, Pde4d, Mapkbp1, Pirt, Sertad1, Uba5, Etfb,
Akna, Invs, Daglb, Adora2b, Gm42420, Pgam2, Trim2, Wdr89, Gm49405, Nol12, Izumo1r, Rasgrp1, Cbx7, Akr1c6, Ptar1, Map2k7, Id2, Myot, Arvcf, Pepd, Rnf216, Pxdc1, Tmprss6, Kcnd2, Cbfa2t2,
Naf1, Creb1, Herc4, Nipal3, Ralbp1, Adamts9, Scamp2, Cttnbp2nl, Gjb3, Mrs2, Med26, Gm20716, Dhx37, Epha4, Sephs2, Zfp788, Ugt1a1, Homer1, Tmem143, Cpxm2, Gcnt2, Ago4, Cog6, Acox3, Dlat,
Ankrd12, BC005561, E2f6, Slfn5, Prkce, Ssbp2, Stam2, Traf6, Gse1, Plekha1, Mob3b, Fhip1b, Lss, Lnx2, Tcaim, Ep400, Dynlt2b, Pard6g, Mettl6, Maf, Dnajb2, Rasgef1a, Notch4, E2f8, Dock2,
Dgke, Neu3, Ccnj, Gata4, Slf1, Thumpd1, Mfap5, Heca, Nif3l1, Dipk1a, Tmem229a, Wrnip1, Jmy, Clpx, Dhrs7, Rhbdl1, Cmpk1, Ccdc25, Gpatch2, Vps54, Tbc1d4, Klhl5, Cert1, Plekhf2, Slc43a2,
Chek1, Gpcpd1, Dcaf6, Ofd1, Phf3, Gstm3, Tfpi, Nicn1, Arid5b, Gigyf2, Vav2, Rnf43, Csf2rb, Zbtb46, Casd1, Plekha6, Nmral1, Gatb, Dpyd, Iqcb1, Cyp1a2, Twf2, Becn1, Zfp397, Haus3,
Fzd3, Chrnb2, Chuk, Erap1, Cmtm6, Gata3, Reck, Ercc6, Msl2, Hk2, Zmym6, Ep300, Aph1c, Ppwd1, Tbce, Cpeb4, Ticrr, Tatdn2, Zfp617, Parvb, Itgb8, Cln8, Pde5a, Hpgd, Smarcd2,
Pex6, Fnip1, Cd22, Pkp2, Ylpm1, Kctd9, Ccpg1, Pomk, St8sia4, Olfml1, Ccdc126, Pmepa1, Prpf38a, Rwdd4a, Cep85, 0610030E20Rik, Slc10a1, Rara, Idua, Mylk, Zc3hav1l, Sema4b, Pdss2, Utp14b, Spry1,
Mkln1, Dpp3, Penk, Timm44, Maco1, Cnp, Anapc11, Akr1c20, Ppm1k, Cybc1, AW209491, Epas1, Cpt2, Ctdspl, Klhl31, Slc35a5, Abcb10, Slc38a1, Htatsf1, Acadm, Tlr3, Hdgfl3, Ces1d, C2cd5, Nhlrc2,
Acox2, Bbc3, Hmg20b, Ahdc1, Lias, Slc16a10, Tex2, Slc10a7, Fkbp1b, Hspb2, Pde4dip, Zmym4, Cyp2f2, Rnf150, Cyp2r1, Satb2, Tlcd4, Bend5, Ankle2, Marf1, Mras, Tgm2, Rdh11, Mtfr1l, Tenm3,
Slk, Fxyd1, Dll4, Ptpn2, Npc1, Fam13c, Eif2b3, Pdss1, Nudt18, Rasgef1b, Dtx3l, Sec22a, 2900026A02Rik, Chpf, Gimap5, Tsr1, Dpf3, Ddx39a, Btg3, Cog7, Trim72, Atp1b2, Adhfe1, Clec4d, Apoa4,
Dpagt1, H2aj, Mynn, Lsm11, P2rx4, Cenpi, Pak3, Cdk12, Ints15, Kank3, Ikbke, Arl6ip6, Aftph, Gmpr, Llgl2, Rsf1, Tob2, Gnao1, Plscr4, Fbxo30, Zfp81, Tut1, Lyst, Miso1, Iba57,
Sh2b3, Arhgap17, Zfp65, Dhx33, Prkx, Eipr1, Tgds, Zc3h12c, Rps27rt, Abcc5, Rab8b, Eif2b4, Abcg3, Irak2, Atxn7l2, Myh8, Steap2, Zfp408, Gmds, Zfpm2, Itih4, Amacr, Slc22a23, Trim63, Aldh8a1,
Meis3, Rab8a, Dr1, Nxt2, Kmt2e, Polr3c, R3hcc1l, Snx11, Tnrc6c, Hapstr1, Scoc, Pvr, Ets1, Myog, Cpm, Ppfia1, Mtmr9, Klhl18, Icos, Fancb, Zswim3, Lcorl, Zfp689, G6pc1, Cacnb2,
Mia3, Cog5, Tram2, Tmem131l, Pik3ca, Stx3, Mbd5, Fggy, Aph1b, Nell2, Vps52, Cfi, Nkrf, Samd10, Ccn4, Cenpc1, Rad50, Nhs, Pkmyt1, Strip2, Reep6, Gstm7, Fuom, Dlg1, Ms4a6d,
Fam168a, Dlg3, Cyp2d22, Kat2b, Filip1, Wdfy1, Gss, Arhgef11, Arhgap26, Afg2a, Clk3, Ptprd, Mpp7, Helz, Rnft1, Miga2, Pms1, Tmem205, Lgr4, Polg2, Tanc2, Bace1, Get1, Alox5ap, Sparcl1,
Gimap8, Dock3, Nktr, Ogfod1, Cpn1, Pogz, Stap2, Abcc4, Rnf24, Ppp1r3b, C2cd2, Mapk8, Peli1, Mycbp, Slc2a6, Kcnma1, Atp1a2, Ccng2, Aldh16a1, Tomm20, AU021092, Mrps24, Apob, Mical2, Lck,
Kif22, Tmem106a, Slc16a12, Thap11, Xpo6, Slc35g2, Pdzrn3, Shroom3, Ngly1, 4833420G17Rik, Atp5mk, Slc30a1, Resf1, P2ry6, Usp3, Sobp, Ints8, Ptbp2, Wdr7, Suclg2, Zfp598, Tdrd3, Ing2, Klhl38, Tulp4,
Heyl, Cfap36, Brdt, Sema3a, Tbck, Ppp1r12c, Srfbp1, Kdm4c, Ppil4, Dap3, Nav3, Tnfrsf13b, Tjp3, Lama5, Rhot1, Arhgef3, Tap1, Parvg, Fer, Dnaja1, Saal1, A930004D18Rik, Fzd8, Fiz1, Plekha3,
Coro1a, Pak2, Map3k2, Ptpn21, Ptprg, Hrg, Slf2, Esrra, Polh, Zng1, Cramp1, Asb3, Smpd4, Mafg, Tgs1, Rell1, Phrf1, Itch, Ccar2, Cblb, Pdcd4, Gm49339, Sike1, Epha7, Lsm8,
Slco5a1, Tmem65, Rnf141, Atg4b, Adcy7, Cyp26b1, Slc25a46, Pir, Smyd4, Dnal1, Tex30, Evi2a, Lrrc28, Mindy2, Etfbkmt, Fam234b, Fntb, Snx7, H6pd, Rnf149, Vps50, Aebp2, Ctso, Polq, Gm21981,
Eya4, Rlf, Lhfpl2, Diaph1, Slc35h1, Hsd17b11, Rev1, Ttn, Kctd11, Abhd18, Kdm2b, Zbtb11, Cntnap1, Kpna3, Hdac9, Ssh1, Lig3, Sorl1, Elmod2, Nol8, Stk38l, Wbp4, Decr2, Cdca8, Adamts5,
Ccr7, Mgarp, Cpne8, Dclre1c, Arl4c, Zfp385b, Dnajc21, Chst13, Oprl1, Mapk8ip3, Wfdc21, Pabir2, Nup43, Lrrn3, Rspry1, Fpgs, Tmco1, Nap1l2, Shank3, Ankrd52, Tube1, Prps2, Plekha8, Acacb, Dcun1d2,
Rchy1, Sgsm3, P2ry10b, Arel1, Rdh5, Plekhg5, Ulk2, Zfp85, S1pr2, Mrtfa, Asb15, Senp1, Malsu1, Ctc1, Brip1, Exoc8, Pdpr, Nadk, Myo1d, Dnase1l3, Abcg2, Lsmem2, Pls1, Prpf39, Asah2,
Nfam1, Ubn1, Hs3st3b1, Zfp281, Aspm, Dtd1, Parp11, Sdr39u1, Psd4, Rala, Nceh1, Fars2, Ginm1, Coq7, Robo2, Bbip1, Rapgef6, Lif, Flt4, Glod4, Glul, Zfp263, Agbl5, Rprd2, Abraxas2,
Fktn, Rad51b, Zfp933, Ubash3b, Ctnnd1, Slc35f6, Zfp445, Fzd7, Inpp5b, Tmem19, Mon1b, Rbm47, Wdcp, Sidt2, Rdh10, Med19, Samd8, Eif2b2, Ints10, Plxnc1, Stra6l, Dcun1d3, Trim30d, Abca6, Nox4,
Cds2, Atp5pb, Rabgap1l, Trmt2a, Fryl, Thoc7, Dcaf12l1, Aldob, Caml, Stambp, Tceanc, Il12a, Tsc1, Tspan12, Kcmf1, Rassf1, Spata13, Fcgr1, Abcc3, Ints4, Fitm2, Rdm1, Katnal1, Dst, Clmn,
Slc37a4, Sema6d, Ncoa2, Cep170b, Ddx10, Tmcc1, Sntb1, Slco4a1, Prob1, Mettl9, Dnmt3a, Chlsn, Sh3rf1, Cadm1, Zfp472, Mvp, Sh3gl3, Ca4, Metrnl, Spata2, Gas7, Dcaf1, Ctns, Hsdl2, Mlxip,
Oxa1l, Snai1, Ecpas, Tspan5, Rnf115, Gm28043, Itpk1, Cdkal1, Adcy5, Neil1, Samm50, Nsd3, Mmp15, Gcn1, Socs4, Bcat1, Eef2k, Ethe1, Fsaf1, Jcad, Ndfip1, Add3, Ralgps1, Selenop, Farsb,
Acsl1, Cyp2c50, Nipsnap3b, Gtpbp2, Gmeb1, Ttk, Zfp697, Heatr5b, Qki, Dand5, Las1l, Entpd5, Rnf111, Akr1d1, Drp2, Lpxn, Ppara, Zfp800, Kif16b, Krt17, Mapk1ip1l, Synpo2, Susd3, Zbtb44, Zmym1,
Snap23, Dck, Pdk2, Foxj2, Fry, Phf13, Acsm5, Erbb2, Zfp874a, Tbc1d23, Gabbr2, Tmem69, Crispld1, Pik3c2b, R3hdm1, Zfp143, Nr2f6, Pxmp2, Olfml2a, Ank3, Epm2aip1, Myo1g, Gask1a, Sos1, Sgms2,
Gon4l, Tmem86a, Ttpa, Ces2a, Clasp2, Ldlrap1, Mtarc1, Dmtn, Dgkh, Rock1, Zfp141, Oas2, Tgfbr1, Nfia, Eif4e, Clock, Zfp652, Lclat1, Zfp638, Fkbp15, Abca1, Arl15, Plcxd2, Gbe1, 1600014C10Rik,
Tiam2, Mboat2, Ilrun, Ptdss1, Kantr, Akap13, Gtf2b, Ppp6c, Ppp2r5e, Slc15a4, 2510039O18Rik, Det1, Ppargc1a, Tnfrsf18, Ercc6l2, Tomm40l, Trabd2b, Eef1akmt4, Golga4, Ttc17, Cab39, Ccdc88a, Rgp1, Zbtb24, Klhl28,
Ptpn5, Colec10, Med13l, Zfp318, Rab21, Dpp9, Itsn1, Ptp4a1, Ccdc93, Casz1, Foxn3, Fanci, Pick1, Dennd6a, Riox1, Akap8, Dhrs7l, Sipa1l3, Klf13, Galk2, Zfp729b, Gsta3, Epm2a, Timp4, Phka1,
Aig1, Rnls, Nsun6, Clpb, Ipo13, Slc17a6, Acer3, Tnf, Bckdha, Cflar, Naa25, Steap4, Osbpl1a, Exoc6, Polr3k, Trim8, Nol4l, Angpt1, Agap2, Tpd52, Actr8, Mical3, Mybpc3, Zpr1, Dnajc16,
Acyp2, Ap5m1, Zfp280b, Pkp4, Paf1, Usp28, Alg11, Sting1, Tango2, Fbxo32, Dnajb4, Cmah, Igdcc4, Prune2, Slc25a26, Slc25a36, Rab40c, Ifih1, Fermt3, Phf12, Pfdn4, Tmem60, Ugt2b36, Hspa2, Stat5b,
Poll, Entpd7, Vrk1, Samd4, Fzd5, Rassf8, Sertad2, Xk, Ppp1r10, Myorg, Sipa1l1, Clp1, Pitpnc1, Nup35, Cyyr1, Tmem184c, Atg12, Ldb2, Npat, Bloc1s5, H4c8, Mapk9, Hsd17b13, Fam199x, Pbrm1,
Tgfbrap1, Rnf185, Rhof, Slc39a9, Arhgap18, Gm49027, Zfpm1, Adgra3, Tfrc, Taf3, Slc6a7, Zfp398, Tmem154, Spire1, Dnajc5, Nxpe3, Smad1, Carns1, Gys1, Pwwp3b, Eif4g3, Wars1, Washc4, Arhgap45, Maff,
Polr2l, Stxbp3, Gm20695, Frem2, Lrrk2, Rbm34, Pcyt1a, Fbxo3, Slc12a5, Ccnd2, Oard1, Fpgt, Tlk1, Supt3, Lactb2, Bcl7a, Alox5, Hectd2, Srpk2, Hgd, Naa60, Hspa4l, Hacd3, Pdk1, Zswim6,
Mthfr, Oga, Rbm27, Elavl1, Map1s, Ubxn7, Setx, Sec11a, Xrcc4, Prr15, Klhl9, Ankrd10, Zfp248, Nav1, Tnnt3, Ttr, Otc, D16Ertd472e, Gm37240, Mrps18b, Dus3l, Plce1, Nos2, Msr1, Exo1,
Tes3-ps, Cwf19l2, Stx17, 4930453N24Rik, Rinl, 6430548M08Rik, Pcnt, Myb, Unc119b, Abtb2, Ube4a, Smarcd3, Mthfd1l, Trpv2, Uox, Atg4c, Hyal2, Swt1, Ppm1d, Ints12, Has2, Nrip1, Gpr68, Klf12, Cldn1,
Nfrkb, Nck2, Bmf, Zfp609, Slc4a1ap, Mmachc, Ankib1, Arglu1, Pnp, Capn7, Arhgap20, Ncoa7, Smad3, Zfand5, Fmo2, Vkorc1, Etnk2, Usp36, Sorbs2, Mrpl50, Art1, Usp45, Slc25a33, Tnfrsf1b, Spata1,
Cab39l, Slx4ip, Irf2, Cers4, Kyat3, Ints2, Rbm15b, Eif4e2, Prps1l3, Ocln, Septin5, Taok3, Pank1, Heatr6, Klk10, Dkc1, Camkv, Zfp273, Pan3, Adam17, Dock10, Ammecr1, Tep1, Nme1, Abhd10,
Rnf6, Rreb1, Capza1, Dedd, Slc12a9, Brwd1, 1110002E22Rik, Gpr174, Def6, Aff1, Rad54b, Synrg, Zfp553, Kctd6, Syce2, Mtmr4, Sqor, Rbl2, Irf5, Jade1, Ahr, Ssu72, Epb41l5, Clip4, Slc25a16,
Nkapd1, Ankrd28, Prr14, Atxn3, 2510002D24Rik, Zer1, Tfe3, Znrf2, Mtg1, Gorab, Cln3, Btbd10, Tmed7, Usp40, Ikzf4, Spred2, Glcci1, Rbms3, Slc17a8, Etv6, Hpcal4, Pcdhga12, Zfp607a, Arap1, Ttpal,
Suco, Dpp4, Eya3, Rbm20, Ubr2, Gpr171, Jade2, Tgfbr3, Asxl2, Atp11b, Aagab, Pgm1, Cbx8, Trappc13, Pygm, Pak5, Mettl25b, Mbd6, Nr6a1, Sacs, Rab3il1, Itih1, Dock5, Cenpf, Pip4p2,
Ccl3, Foxk1, Ralgps2, Dennd1c, Pwwp2a, Akap10, D630039A03Rik, Pglyrp2, Herpud2, Sla, Ccdc180, Cpne3, Spry2, Rhobtb3, Nxpe2, Dsc2, Clasp1, Cspg4, Gnaq, Arhgef12, Themis, Ankrd40, Nfkbiz, Tmem63a, Commd10,
Ogfod3, Map4k2, Knop1, Pced1a, Inpp1, H1f3, Dhrs11, Zfp410, Slc9a8, Shank2, Btg2, Hoxa9, Polr3f, Ndufb7, Atrn, Ppp4r3a, Smurf1, Ifngr2, Fkbp3, Enah, Fhip2a, Slc35d3, Zdhhc20, Taf4, Naa30,
Tmem50b, Il21r, Fkbp14, Aasdhppt, Enpp1, Ehhadh, Ccdc186, Ksr1, Fzd6, Tnfaip3, Chm, Ptgs2, Dnm3, Nadk2, Stk40, Med25, Acbd3, Ireb2, Mtr, Abhd17c, Adnp2, Ndst2, Fbp1, Rgs10, Umps,
Map1a, Il16, Ift70b, Rnf122, Castor2, Phospho2, Raver2, Upp2, Cenpx, Cyp20a1, Kmt2c, Zfhx4, Tfam, Ubr1, Wdfy4, Tesmin, Alg9, Dusp6, Epb41l1, Was, Rnpc3, Agap1, Ap1s3, Mre11a, Lats1,
Plcd1, Rad54l2, Siah1a, Cstf2t, Rbm12b2, Lyrm9, Ipp, Tnpo1, Sap130, Klc1, Cxcl1, Mex3b, Kremen1, Slc17a2, Usp48, Kif4, Rap2c, Mafa, Tbcd, Inpp5e, Golim4, Ppp1r9b, Cdc34b, Crip2, Fam78a,
Mpzl2, Eps15, Cebpd, Shoc2, Mylk2, Slc30a9, Mcmbp, Atp7a, Mesd, 1700066M21Rik, Cbll1, Nup42, Prr11, Wdr3, Slc7a2, Lef1, Tceanc2, Gbp2b, Gm45837, Prf1, Ccdc117, Klhl24, Cnnm3, Osbpl11, Bltp1,
Epcip, Mafk, Mark3, Derl2, Sfxn1, Crebbp, Cep83, Taf1d, Arrdc2, Ranbp9, Gnpnat1, Dcun1d4, Wdr13, Rgs2, H2-Q7, Foxp1, Chl1, Caln1, Zfp213, Atad5, Zfp955b, Ticam1, Slc41a2, Slc27a4, Akap6,
Hnrnpr, Cog1, Shcbp1, Ugt1a7c, Pde4a, Rlim, Zc3h13, St6gal1, Med13, C1qc, Shtn1, Pan2, Plxna4, Ubac2, Kmt5b, Prex1, Pcdh1, Slc23a1, Tuba8, Il1r1, Bbs12, Asxl1, Nuak2, Cyp2d9, Dnajc1,
Scyl2, Mkrn2, Sirt4, 9930111J21Rik1, Sh3bp2, Nmi, Tgfb1, L3mbtl3, Nbeal2, Serpinb9, Trim21, Rrp1b, Rap1a, Hmcn1, Ints6l, Hspa13, Erg28, Zhx2, Ptpn6, Nifk, Fn3krp, Me3, Kif15, Cyb561a3, Cbl,
Dock11, Rbm5, Nin, Zfp354c, Ano8, Adck1, Rps6ka4, Gramd1c, Vav3, Lrrc40, Fam131b, Crybg1, Aff3, Ccne1, Zbtb25, Noazfp, Sfi1, Cemip2, Camk1d, Phyhd1, Slc5a3, Cdca2, Inpp4a, Pax7, Trim41,
Agpat3, Ranbp10, Scrt1, Coprs, Nuf2, Zfp407, Coro6, Ggcx, Rarres2, Bsdc1, Thop1, Oxsr1, Pura, Zfp775, Fbxo5, Slc49a3, Map2, Nkap, Gm21969, Ap1ar, Foxo4, Sptlc2, Mdga2, Ptrh2, Mios,
Myod1, Sds, Acvr2a, Rnaseh2a, Nudt5, Med23, Fabp1, Ube2f, Elf1, Bach1, Polr3gl, Slc39a14, Pip4p1, Frs2, Astn1, Cmas, Syne2, Akr1c14, Extl2, Exoc4, Pm20d2, Zswim4, Rab5a, Trub1, Whamm,
Rab38, Mlkl, Arl4a, Iars2, Mob4, Tnni1, Tmem121b, Mrps10, Cplane1, Ppp1r3g, Gpm6a, Wtap, Hps1, Hcls1, Plcl1, Chst2, AI182371, Ythdc1, Pphln1-ps1, Atxn7, Sox18, Nr4a2, Usp32, Ubac1, Wrn,
Scrn3, Sbf2, Zfp526, Crybg3, Rab2b, Cd69, Cd3e, Tubgcp6, Fam98a, Trappc11, Nfxl1, Trp53inp1, Snx33, Mfap3l, Gtf2e1, Kif27, Csrnp1, Crat, Anapc10, Zfp831, Pald1, Ell, Pot1a, Slc26a10, Ttll12,
Cpsf4, Ebpl, Zfp41, Acot8, Tollip, Sc5d, Als2, Fmn1, Peli2, Vegfa, Taok2, Rab43, Rgmb, Mbd1, Adprhl1, Abitram, Mterf3, Rpp40, Stx16, Akap17b, Rbfa, H3c8, Mat1a, Cep68, Coasy,
Epb41l4b, Drd1, Zfp386, Usp34, Acap3, Exosc3, Gcc1, Cdca7l, Calcrl, Zfhx2, Gask1b, Rac2, Tns1, Tmem182, Fnbp1, Ube2a, Cables2, Gm64043, Dcaf15, Usp46, Bmi1, Zc3h10, Rab7b, Gga3, Grhpr,
Rtl5, Fmo3, Myf5, Rab29, Shc4, Tlcd1, Mmd, Rc3h1, Mllt6, Med28, Zfhx3, Ldah, Rgl1, Rmdn1, Miga1, Sec14l4, Ucp2, Chd8, Arhgdib, Tdrkh, Lrrc14b, Snx18, Nek2, Stx6, Adnp,
Appl1, Abcg1, Ednrb, Ppard, Enpp5, Gtf2h2, Nbea, Zbtb7c, Abcb1b, Usf3, Plxna3, Ampd3, Ccnt1, Cryl1, Moap1, Abat, Tkfc, Atp2b4, Rbp4, Fbxl3, Naa16, Ttc38, Pknox1, Cyp2d26, Arhgap28,
Mllt3, Ippk, Slc15a2, Arl14ep, Ms4a6b, Hacl1, Best3, Pik3c2a, Taf5, Acaa1a, Med21, Evi5l, Mga, Fbxw7, Klhl12, Mtif2, Rexo1, Cdc7, Tor1b, Gapvd1, Mrpl51, Gulp1, Tfb1m, Zdhhc3, Slc4a10,
Atp5mc1, Pigg, Map3k14, Wdr19, Igfbp1, Rad52, Dhx36, Adcy1, Isca1, Cdk8, Trmt10b, Atrx, Smim8, Prkg1, Slc25a42, Col17a1, Syncrip, Myom1, Btg1, Fam76a, Hook3, Apool, Ctnnbl1, Ttll4, Tomm6,
Hps5, Sgtb, Senp7, Zkscan1, 1810030O07Rik, Cnih4, Pdcd1lg2, Nacc2, Wwc2, Rufy3, Zfp597, Pcdh17, Nop16, Arhgap15, Lrrc8a, Inpp5f, Parpbp, Slmap, Kyat1, Fbxo22, Foxj3, Ahctf1, Smim7, Mgat5, Tbc1d14,
Supt20, C4bp, Hira, Dele1, Atraid, Prps1, Ppp1r3e, Map3k1, Kif21a, Naxd, Serpina1c, Mepce, Pcgf3, Thoc2l, Prdm16, Dnajc24, Spindoc, Tnks, Nhsl1, Ppp1r12b, Rel, Zfyve21, Ppp2r3a, Prag1, Elovl2,
Nus1, Acsl5, Tdp2, Tusc2, Zdhhc13, Depdc5, Rnf11, Furin, Ascc2, Samtor, Hsd11b1, Ttc7, Mrps22, Sacm1l, Tmem70, Zfp512, Patj, Inip, Cep120, Ubp1, Apoh, Ciart, Mrpl39, Trmt6, Zfp87,
Paqr3, Adamtsl3, Clmp, Dennd2c, Pcgf6, Gnptab, H2bc11, Zfta, Cox18, Gtf2h4, Ube2e2, Hpn, Hdac6, Tspyl5, Cep128, C1qa, Rif1, Tmem209, Celsr2, Fbxo45, Nup160, Adcy3, Cd2, Gm49320, Sde2,
Lsg1, Zhx1, Pcdhga1, Ocrl, Slco1a1, Pcdhac2, Prkag2, Usp10, Tnfsf8, L1cam, Thg1l, Klhl15, Csgalnact1, Gatm, Sanbr, Vma12, Pim1, Higd1a, Necap1, Ptcd1, Gopc, Flt1, Mavs, Gstm6, Msantd4,
Tuba4a, Traf4, Dhx57, Zfp251, Kmo, Ca5b, Mboat7, Pcnx1, Ptdss2, Sirt1, Dop1a, Rcan3, Slc17a7, Twnk, Akt3, Nbeal1, Pzp2, Srek1ip1, Clcf1, Rgs12, Ift25, Ryr2, Smcr8, Tnnc1, Polr3b,
F2rl2, Casp12, Polr1a, Ncoa6, Cd302, Tat, Stard3nl, Chkb, Mctp1, Klhl21, Snx13, Serpine1, Pibf1, Fbxl4, Usp12, Arid4a, Cnot6l, Atp9b, Pgap2, Tmbim1, Tmem87b, Gria3, Knstrn, Pts, Adam8,
Phactr4, Caskin2, Triobp, Mob3a, Nemp2, Zzef1, Tnfrsf8, Prkaa2, Pigo, Nop9, Enc1, Gramd2b, Plaur, L2hgdh, Tmem163, Asap2, Camta1, Galc, Man2c1, Skida1, Cntnap5a, Tjp2, Apbb2, Rnf44, Uap1,
Cav2, Nup214, Phkg2, Ric1, Jade3, Meak7, Ambra1, Etv3, Fli1, Ppp1r13b, Lpar3, N4bp2, Trim23, Ndrg4, Ddc, Nebl, Spty2d1, Ppp1r7, Lgi2, Slc16a3, Tln2, Map3k4, Cyp4f14, Cipc, Brpf3,
Ly75, Mrpl11, Tmem39b, Atp1a3, Gbp5, Tcp11l2, Pphln1, Siah2, Abcb6, Fbrsl1, Gga2, Nfu1, Cdk5r1, Satb1, Mrps35, Mettl21a, Adamts6, AI467606, Tbc1d32, Nmnat1, Slc24a2, Hint3, Ctif, Nup98, Tcf7l2,
Ms4a7, Mal2, Ubfd1, Mlycd, Smug1, Mindy1, Mospd2, Zfp458, Thumpd3, Acad11, Fjx1, Dpm1, Jam2, Taf1, Gfra1, Pde2a, Lmod3, Spopl, Tbc1d2b, Taf9b, Gstt2, Ptprc, Gramd4, Cop1, Spsb1,
Hipk3, Amz2, Tfr2, Cpeb2, Kmt2b, Ip6k2, Acadsb, Csf3r, Pus10, Cspp1, Chfr, Spin4, Tox4, Dgkd, Ino80c, Tnfsf12, Chrnd, Naip2, Slc25a47, Crnkl1, Rap2b, Pgp, Ndufaf4, Ramp3, Mark2,
LTO1, Arhgap19, Rbl1, Zfp644, Phtf2, Ubox5, Egfr, Sez6l, Cenpa, Ccnl1, Prdm15, Syt1, Ankrd63, Umad1, Ncdn, Sirt7, Usp42, Decr1, Abcb8, Gpm6b, Onecut2, Cacna1b, Bcl2, Pdik1l, Tpra1,
Mccc1, Ogfrl1, Orai1, Gfm2, Lax1, Grcc10, Asb11, Rnpepl1, Rps6ka1, Tiprl, Mrtfb, Usp37, Zbtb34, Atp1b1, Ormdl1, Rfx5, Tmem68, Rmc1, Trrap, Zfp608, Rab22a, Ivd, Pde7a, Igf1, Ash1l,
Galnt10, Retsat, Jrkl, 5730409E04Rik, Jph2, Aldh1a7, Mau2, Prr14l, Enkd1, Micu3, Rbsn, Gle1, Kcnc1, Tedc2, Apoa5, Ap4s1, Mis12, H2bc8, Nrn1, Vapb, Lnpk, Ttc14, Fam76b, Zkscan17, Ntrk2,
Fmo5, Acsf2, Dgat2, Cadm2, Ccne2, Bhlhe41, Gltpd2, Myo6, Tead1, Ltbp4, Nudt7, Slc31a2, Cldn4, Sowahc, Palmd, Ca5a, Gabpb1, Tmc8, Atosb, Rap1gap2, Gtf3a, Grap2, Mrps9, Zscan26, Mospd3,
Cib1, Rxrg, Nrde2, Unc50, Angptl3, Rab3a, Dusp4, Slc7a1, Prkaa1, Clic5, Arhgef7, Bkgd, Gla, Ggt7, Slamf7, Hfe, Slc3a1, Cep43, Vps29, Rsad2, Btbd6, Klf4, Rmnd5b, Ppm1a, Trappc12,
G2e3, Pparg, 3425401B19Rik, Plagl1, Impa2, Rc3h2, Vwa8, Zbtb47, Nt5dc3, Tmem185b, Lims2, Pcmtd1, Fam120c, Pgap4, Bphl, Mrpl44, B4galt6, Esco2, Tob1, Abcb4, Cltb, Palb2, Vgll3, Zscan29, Bambi,
Phf1, Coq6, Apold1, Ube2e1, Ptprz1, Ro60, Sec22c, Prrc2c, Kbtbd8, Tmtc2, Fbxo28, Gimap1, Cobll1, Rpf1, Rhbdd2, Tnfaip8l1, Gmip, Nom1, Adh1, Ap3m1, Ces1c, Zbtb39, BC034090, Tbc1d31, Atf2,
Igip, Yipf6, Lypd6, Gfod1, Sept2, Cdk6, Mmaa, Cry2, Smad2, Acsl4, Gprasp1, Dcaf17, Vipas39, Ube2w, Jarid2, Noc4l, Slx1b, Ccdc85c, Rptor, Casp8ap2, Zfp709, Tmem181a, Phf8, Nup50, Hnrnpll,
Zfp236, Sfmbt2, Ap5z1, Apobec3, Scarf1, Mllt10, Pms2, Mtss1, Dusp11, Il17ra, Ackr5, Dbp, Tlr2, Wdr11, Cadps, Arhgap22, Tab3, Dlgap4, Ptcd3, Dipk2a, Aox1, Rnmt, Frmd8, Cd180, Lag3,
Zfp362, Inhbb, Enpp4, Noct, Kansl3, Traf1, Tbc1d10b, Scn2a, Cstf2, Pecr, Phyh, Ipo4, Rad54l, Atrnl1, Fbxo21, Tnik, Zyg11a, Sspn, Bacc1, Rfk, Fam20c, Xpo4, Nlrc5, Hspa12b, Ankrd6,
Utp23, Zfp384, Sesn2, Tmppe, Ino80b, Ms4a4c, Ipo11, Atg14, Rgs19, Gtf3c3, Fos, Prr12, Pigx, Pnma8b, Pdcl, Trex1, Rnf146, Chka, Atf6, Fadd, Cpne1, Celf1, Slitrk3, Art3, Dysf,
Rnpep, Hsph1, Slc35f3, Proc, Cebpz, Abhd14b, Cytip, Thap4, Cercam, Casp6, Chic2, Dync1li1, Lnpep, Atp6v1d, Dmrta2, Vps35l, Dglucy, Ikzf1, Cmc2, Trak2, Tfeb, Zfp954, Slc45a3, P4ha2, Txndc11,
Slc12a7, Zfp830, Endog, Me2, Fh1, Eif2b1, Nlrx1, Cyp2a5, Fgfrl1, Myo1e, Nav2, Tmem243, Zscan22, Zbtb26, Pip4k2a, Rasl11b, Faim, Coa4, Mettl3, Dennd4a, H2-Aa, Scamp1, Asb2, H1f2, Elmod3,
Rai1, Camk4, Aatf, Vps4b, Sccpdh, Mpp2, Rassf4, Glce, Srbd1, Pithd1, Pccb, Sepsecs, Nr1d1, Zfp473, Soat1, Rbm4, Plg, Zfyve16, Gmpr2, Itga7, Adcy8, Mical1, Inafm2, A430005L14Rik, Cdc14a,
Runx3, Txndc9, Krabd3, Strn, Zc3h7a, Brap, Atosa, Slc7a8, Tnfaip8l2, Il17re, Snx10, Csnk2a1, Clk2, Fbxo25, Clns1a, Slc9a7, Pik3r3, Akirin2, Gstk1, Cxxc5, N4bp1, Fmnl2, Pou6f1, Zfyve1, Pdhb,
Cpn2, Irs1, Pold3, Zscan12, Cideb, Eral1, Fbxo10, Dcp1b, Paqr7, F5, C1galt1, Adck5, Cerk, Lin52, Birc3

Targets supported by HITS-CLIP, Luciferase Reporter Assay, Other, Western Blot, qPCR, sRNA-Seq (1):
- Stat3 (signal transducer and activator of transcription 3)

Targets supported by HITS-CLIP, Western Blot, sRNA-Seq (1):
Tgfbr2

Targets supported by HITS-CLIP, qCLASH (304):
2510009E07Rik, 2700049A03Rik, 6030458C11Rik, Aak1, Abi2, Acbd5, Acvr1b, Agfg1, Ago1, Ago2, Agps, Aldh6a1, Ankhd1, Ankrd13c, Ankrd33b, Appl2, Arfgef1, Arhgap11a, Arid2, Arid4b, Arl5a, Armc5, Atad2b, Atg16l1, Atg2a,
Atg2b, Atmin, Atxn1l, Avl9, B630019K06Rik, Baz1a, Baz2a, Bcap29, Bcat2, Bcl2l11, Bcr, Bet1l, Birc6, Bltp3a, Bmp2k, Bmpr2, Bptf, Brms1l, Btaf1, Bysl, Camta2, Ccnd1, Ccnf, Cd83, Cdin1,
Cdk13, Cdsn, Cers6, Chd1, Chd2, Chic1, Cibar1, Clec2i, Clptm1, Cnep1r1, Copg2, Cstf3, Cyp4f13, D030056L22Rik, Dcaf10, Dcaf12, Dcbld2, Dcp1a, Ddhd2, Ddx49, Dennd11, Dennd1b, Desi2, Dip2b, Dmxl1,
Dmxl2, Dot1l, Dph2, Dstyk, Dtl, Dusp2, E2f3, Echs1, Eea1, Ehd3, Elovl6, Erlin1, Ern1, Ero1a, Exosc7, Fam219b, Fancd2, Fbxl14, Fbxl5, Fem1c, Fnbp4, Foxk2, Foxo3, Gba2, Gigyf1,
Gls, Gm42878, Gmfb, Gmps, Gpatch8, Gpr137b, Gramd1a, Gramd1b, Gsk3b, Hectd1, Hectd4, Hif1an, Hint2, Htt, Igsf3, Ints1, Ints13, Irf2bp2, Itpkb, Itpr2, Iws1, Kcnk10, Kdm6a, Kdm6b, Kdm7a,
Kif21b, Klf9, Larp4, Lefty1, Letmd1, Lmtk2, Lrch1, Lrp10, Lrp11, Lrp8, Lrrc47, Lrrc58, Lrrcc1, Macf1, Map3k11, Mars1, Mars2, Mast4, Mbip, Mcm3ap, Med1, Med12, Memo1, Metap1, Mgat2
